# nemaline myopathy 5

Organism: Homo sapiens
Source: Rat Genome Database disease ontology annotations
Evidence codes: IAGP association of genotype and phenotype

This disease is a nemaline myopathy that has material basis in autosomal dominant or recessive inheritance of a mutation(s) in the TNNT1 gene on chromosome 19q13.

Genes annotated directly (2):
- TNNT1 (troponin T1, slow skeletal type): IAGP from ClinVar; IAGP from ClinVar PMID:10952871; IAGP from ClinVar PMID:17576681; 5 more
- MVK (mevalonate kinase): IAGP from ClinVar PMID:16835861

Identifier: DOID:9009369
Synonyms: TNNT1-RELATED DISORDER
Parent terms: is a nemaline myopathy
Child terms with annotated genes: nemaline myopathy 5B (1); nemaline myopathy 5C (1); nemaline myopathy 5A (2)
